Gene list: scand1
Organism: Homo sapiens
Source: Harmonizome dataset GeneRIF Biological Term Annotations
Set type: biological term
Association: gene-biological term associations from literature-supported statements describing functions of genes
Measurement: association by literature curation
SCAN domain containing 1. This gene encodes a SCAN box domain-containing protein. The SCAN domain is a highly conserved, leucine-rich motif of approximately 60 aa originally found within a subfamily of zinc finger proteins. This gene belongs to a family of genes that encode an isolated SCAN domain, but no zinc finger motif. This protein binds to and may regulate the function of the transcription factor myeloid zinc finger 1B. Alternate splicing results in multiple transcript variants.[provided by RefSeq, Jan 2011] (NCBI Entrez Gene Database, 51282)

Genes (2):
- SCAND1 (SCAN domain containing 1)
- ZSCAN21 (zinc finger and SCAN domain containing 21)
